mitotic spindle astral microtubule end
Homo sapiens, Gene Ontology annotations

Any microtubule end that is part of a mitotic spindle astral microtubule.

Identifier: GO:1905721
Synonyms: mitotic spindle astral microtubule tip
Parent terms: is a microtubule end; part of mitotic spindle astral microtubule
Aspect: cellular component
Evidence codes: IDA direct assay; IMP mutant phenotype

Genes annotated directly (3):
- MISP (mitotic spindle positioning): colocalizes with, IMP PMID:23509069
- MAPRE3 (microtubule associated protein RP/EB family member 3): located in, IDA PMID:23509069
- MAPRE1 (microtubule associated protein RP/EB family member 1): located in, IDA PMID:23509069
